Organism: Bos taurus
Source: Gene Ontology annotations
Aspect: biological process
Evidence codes: IEA electronic annotation

Genes annotated directly (1):
- FZD9 (frizzled class receptor 9): involved in, IEA

GO term: negative regulation of skeletal muscle acetylcholine-gated channel clustering
Any process that stops, prevents or reduces the frequency, rate or extent of skeletal muscle acetylcholine-gated channel clustering.
Identifier: GO:1904394
Synonyms: down regulation of skeletal muscle acetylcholine-gated channel clustering; down regulation of skeletal muscle AChR clustering; down regulation of skeletal muscle nicotinic acetylcholine receptor clustering; down-regulation of skeletal muscle acetylcholine-gated channel clustering; down-regulation of skeletal muscle AChR clustering; down-regulation of skeletal muscle nicotinic acetylcholine receptor clustering
Parent terms: is a negative regulation of receptor clustering; is a regulation of skeletal muscle acetylcholine-gated channel clustering
Regulates: negatively regulates skeletal muscle acetylcholine-gated channel clustering
